Organism: Homo sapiens
Source: Harmonizome dataset TargetScan Predicted Nonconserved microRNA Targets
Set type: microRNA
Association: target gene-microRNA associations predicted using nonconserved miRNA seed sequences
Measurement: association by computational motif search

Genes (779):
HLA-DQA1 SERP2 FXYD3 ERBB4 GUCY1A2 GALP PPP2R2A SAXO6 RIBC1 ZIC3 DPAGT1 PAXBP1 TRMT9B ELK1 SLC38A10 CD164L2 PRRG4 DHRS9 PDYN HLA-DQA2 CIMIP6 APLN CYP3A5 ZC3H12A PTAFR
PACSIN1 KLK12 SLC39A10 WIPF3 CCL4 IQCB1 TMTC2 HPSE2 SERPINA6 FTO SCFD2 LINC02860 INKA2 WDR59 NEU3 BRD4 ZNF436 KIRREL2 PRDM9 DCAF12L1 DPF2 C5AR1 SNAP25 TNFRSF11B LAT2
ZBTB38 ADGRE2 RAD51B SYNE3 TMEM26 CEACAM6 MACROH2A2 STEAP4 BTN1A1 C5 TEX2 KCTD6 ACKR4 TIMP3 C1orf226 GPR15LG LRRC18 SIX3 ZBTB45 LYSMD3 TULP4 GCH1 LENEP ADCYAP1R1 GPR84
RUFY4 TTC9C RPP14 OXGR1 PPP1R9A DEPP1 POLD4 NUDT16 PUM1 GLT6D1 CDCP1 DNAI2 FARSB LAMC1 RRH CNTNAP5 FNBP4 IL36B FOXA2 LCE1E IST1 MS4A14 SH3BGRL3 PLA2G2A ADH5
CCDC32 SPIB VPS13B PLA2G3 AIF1 NCCRP1 NT5DC3 VSIG4 PLPBP CCL4L1 MYLK3 TMUB2 KCNA5 FLJ45513 PPT2 CCL4L2 EFNB3 SLC15A2 ADAMTSL1 VIPR2 ORMDL2 CFAP74 CAPN3 KRT7 NSFL1C
SHROOM1 SSC4D POLA1 COX10 SLC6A4 KAT7 KIRREL1 CD86 CETP PTGFRN ADIPOR1 GCM1 MPIG6B HILPDA CELF2 MCAM AP1G1 KMO ABCA13 DHX35 ZAR1 GPR62 SASH1 DDX31 NMNAT3
YWHAG LINC02914 STK35 ARAF SUSD5 NUTM2F NUTM2G MTHFR SMARCB1 OLIG2 GTPBP1 FLT4 KLF15 ACP7 ZMAT5 ELOVL1 TBC1D28 POLDIP3 CDK4 PIGS FAM117A TNFRSF14 STX18 MEP1A CFH
FNDC8 UBN2 MPZL2 IGHMBP2 VPS8 PTGER3 OTULIN TMEM160 PSMB11 SRRM4 CALM3 KBTBD11 KIF21B C1QBP RIPOR3 SMC1B GTF2H1 GNL3L USB1 BRME1 CNTNAP1 MOB2 ASB16 TLCD3A CRHR2
URM1 WBP11 MYO18B TMC8 CPLX1 RXRB CHRNA10 MON1B EPOP SETD3 GALNT17 C3orf80 SYNE1 INPP5J SEZ6 RAB15 GRIK3 DLL3 AQP6 RAB6C TJP2 KLHL6 LDLRAD1 FAM163B C5orf24
TNS4 KCTD7 MFAP3 WNT5B DEDD CHAC1 ADIPOQ SIRPB1 ABHD4 TARP HMG20B SDF4 MDFI VIPR1 GLUD2 SHISA6 ARHGEF40 HOXB8 DNTTIP1 CLPSL1 DBH DIDO1 DDR1 VANGL2 COQ8B
MMP16 NHSL3 PIP5K1A EEIG1 PLA2G5 GRK3 RTL8A TUBB RECK GAL3ST4 CNOT12 DVL2 EDA2R PHF7 PPP6C C2CD4C SLAMF6 EFCC1 FXN TSPAN11 CAMK2A ZMIZ2 SYNGR2 CEP164 HNMT
ADAM19 OTP PLPPR1 DNAI4 BST1 ZDHHC14 HIF1AN CHLSN SLC75A1 SLC41A1 LHPP MEDAG THY1 SYNJ2BP-COX16 COX16 HSPG2 NOTCH4 FNTB CELF4 CALR CFAP57 ASIC1 CHURC1-FNTB PPRC1 LOC100507462
SLC35A4 VDR PBX1 ZFYVE28 FZD10 NOD1 SLC45A3 VAT1L NUPR1 DTNA SGTA LHX3 STK24 SPTB POU4F1 LMO1 PRLR ABCG4 COL14A1 EXTL1 SYN2 P2RY8 LTB4R2 HLF FPR3
EPN2 CD4 NAB2 LMNB2 WNT10A USP38 HEYL PTCH2 CPPED1 VAC14 PLAAT5 ALG9 SEPTIN3 GON7 AMMECR1L NAA11 ZDHHC16 STX6 HNF4A DLG5 MZB1 UBTF KRTAP5-8 GPR153 RBM4B
CES5A NME9 BASP1 CFLAR TNFRSF12A SCUBE1 GJA5 CCDC34 PLA2G4D PEAR1 TTYH3 STPG1 ZCCHC14 CLSTN2 SALL4 MYLK LZTR1 PRELP SDCBP SLC8A2 MEIOB BPIFB2 BZW2 FAR1 CLIP2
HDGFL1 SNAP23 CELSR3 XPO6 GLG1 PRRT1 ANXA2R ENTPD6 FOXD1 MRAS PHC2 FSTL3 RERE ZNF444 CDX1 CENPS-CORT ARHGAP36 MYOM1 CISH SLC38A7 G6PD ANO3 SEMA5A RFTN1 ARRDC2
C8orf33 PHOX2A ARSG FCRL5 PLXNB1 ATG7 SIRT6 KRT75 ANKRD13A LPAR5 COL1A1 CXCR1 CD200R1L GALNT2 POLR3H ACP2 THAP3 TMED5 AP2M1 CEP68 CYP46A1 AURKB CD82 DIPK2B PRP4K
TMEM25 ERVFRD-1 SNTA1 CHMP1A PRR13 NOD2 GSTA2 NME3 COMT ABHD12B USF2 PTK2B FGF5 MUC13 CCL14 ASIC2 CORT FGD5 NPAP1 IRF4 PYDC1 ENAM NKX2-4 SEPTIN4 CD93
OSBPL1A CD274 SRGAP1 FAM3B RNF26 EEFSEC GAK SLC12A7 MARCHF1 TCHP ANKRD26 SH3BP4 KALRN TMEM233 CBLN3 ZER1 CMYA5 IKBKE CYP3A7 ADCK1 SLC8B1 IMP3 OCEL1 ZNF407 XYLB
KDM2A JPH2 EFNA3 C19orf84 FADS1 NRBP2 HSPBP1 DENND1A RASSF5 KCNA1 ZNF561 GSK3A MAVS RNF145 RNF141 PSG1 ODAPH GARRE1 CD3G EIF2S2 TPR MYCN METTL21A TRIM4 NRIP1
LINC02908 CIC TAF7L AMOTL1 ISY1 GNG3 USP51 WDR5 SLC18A3 OPA3 MISP EXTL2 SMYD1 LMNA BET1 JMJD8 NTN1 ARL2 OLFML3 EIF5AL1 JAK1 CASR TBC1D14 SVEP1 MVB12B
HPCAL1 NOL10 SLCO1C1 RHBDF2 SLC35E2B ALG12 SMARCA4 COLEC12 DENND1B RTL4 ZNF385C WWC2 EVPLL ATXN1L PLVAP ZDHHC22 LZTS1 CTNNBIP1 RASGEF1B PDGFA SLC6A6 SLC6A5 BCAS1 ZNF365 HHIPL1
RELL1 CDCA3 TACR1 CDYL2 SDK2 PRELID3A TDRKH PKM ADGRG5 MAST4 ALDH3A2 DIAPH2 XPNPEP3 SPI1 HTRA1 LCN10 POLI SCN1B C16orf54 THAP11 AP4S1 AOPEP SP8 TLE4 SLC16A9
ALDH3B2 UNKL OAS2 ATOH7 ZNF782 NOVA2 GRIN2B MARCHF8 GLP1R CA13 SIRT5 EIF5A DNAJC18 OR12D3 UGT2B15 GPR39 SH3PXD2B UGT2B17 NLRC5 CYP3A4 ZNF174 AGK PDE4A DNMT3B SYK
GMEB2 DENND2C MYO1C IQGAP1 KRTAP4-6 KIAA0825 PNMA2 AKAP10 PTBP1 DCTN5 SEC31B C11orf58 OR7A5 ISLR2 DCT CPNE2 EIF4EBP3 CRYBG1 GPR37L1 ASCL1 ZNF318 PLEKHG5 REG1B MTUS1 KRT80
COL3A1 LVRN TSPAN14 SLC1A1 MGAT5B ANKHD1-EIF4EBP3 SPOCK1 GPR119 OPTC PIM1 CASQ2 NCR3 VSIG1 LRP6 RAB5B MXRA8 H6PD SUPT3H HOPX CSTF2T UNC5C KDM4E PDPR CUL2 SEPHS1
KCNMA1 NDRG2 GEN1 PTPN9 WT1 EFNA5 FAM110B YTHDF2 TMEM216 CABLES1 CD47 STK40 SIRT3 ZMYND11 C9orf57 TSHZ2 SRL TTC9 RSPO4 ZNF562 KCNC4 PRPF3 BTN2A1 HYI SOX10
FOXA1 TMEM92 DNAJB1 LCMT2 PLS3 DLG3 TBC1D9B NRP2 DHRS2 PSMA6 SPRR4 SH2D2A IDH1 TRIM39 CTRL SRGAP2 FCHSD2 HMMR PTGR3 SLC4A2 SLC71A2 PDE6D SUPT5H SLC24A1 ZNF589
KIAA1549L NEMP2 COPRS CXCL12 PRKACA LINC01565 TMEM231 DEDD2 TLX2 CACNB3 XKR5 STARD13 SEC61A1 MAX BTN2A2 NIPAL4 SLC16A2 ISLR ZNF607 STAT5B SLC12A3 PRSS53 ATP5IF1 C1QTNF9 MPL
PTPN3 SIPA1L3 PLP2 ISY1-RAB43 KLHDC7A BRS3 PRSS22 ATF3 TRDN BRPF1 ARID1A TTC4 SEC61A2 TMEM163 PLBD2 PNKD FKBP1A CENPN PDLIM3 ESAM EIF5A2 TMEM59L ABL2 BTRC POLR3B
CRABP2 ZNF621 RAB43 RAB41 FYCO1 MCAT RAB11FIP5 TRERF1 PTPRB DAPK1 HMOX2 RNF103 PODN PRSS45P GLE1 CABP4 MOCS1 GPSM2 C10orf90 PARPBP SLC35A2 CDC42SE2 KAZN COL6A2 TERB2
PIP4P1 FUNDC2 BMS1 COPS7B

Gene set: hsa-miR-765
microRNA 765. microRNAs (miRNAs) are short (20-24 nt) non-coding RNAs that are involved in post-transcriptional regulation of gene expression in multicellular organisms by affecting both the stability and translation of mRNAs. miRNAs are transcribed by RNA polymerase II as part of capped and polyadenylated primary transcripts (pri-miRNAs) that can be either protein-coding or non-coding. The primary transcript is cleaved by the Drosha ribonuclease III enzyme to produce an approximately 70-nt stem-loop precursor miRNA (pre-miRNA), which is further cleaved by the cytoplasmic Dicer ribonuclease to generate the mature miRNA and antisense miRNA star (miRNA*) products. The mature miRNA is incorporated into a RNA-induced silencing complex (RISC), which recognizes target mRNAs through imperfect base pairing with the miRNA and most commonly results in translational inhibition or destabilization of the target mRNA. The RefSeq represents the predicted microRNA stem-loop. [provided by RefSeq, Sep 2009] (NCBI Entrez Gene Database, 768220)
Link: http://www.targetscan.org/cgi-bin/targetscan/vert_70/targetscan.cgi?mirg=hsa-miR-765
